Organism: Homo sapiens
Source: CellMarker 2.0
Tissue: Meniscus
Condition: normal

Marker genes (3):
- ACTA2 (actin alpha 2, smooth muscle): experiment (PMID 31871141)
- MYLK (myosin light chain kinase): experiment (PMID 31871141)
- MYL9 (myosin light chain 9): experiment (PMID 31871141)

Cell type: Myofibroblast, Meniscus
Cell Ontology: CL:0000186
Papers: Single-cell RNA-seq analysis identifies meniscus progenitors and reveals the progression of meniscus degeneration. Annals of the rheumatic diseases 2019 (PMID 31871141)
